# GPR126

Organism: Homo sapiens
Source: miEAA, NPInter precursor

microRNAs (2):
- hsa-mir-30c-1
- hsa-mir-99a
